Disease: Blonde hair
Species: Homo sapiens
Database: DisGeNET, all sources
UMLS: C0239801
Class: Finding

Score 0.1 to 0.3 (13):
- PAH (phenylalanine hydroxylase)
- PDE4D (phosphodiesterase 4D)
- PRKAR1A (protein kinase cAMP-dependent type I regulatory subunit alpha)
- RMRP (RNA component of mitochondrial RNA processing endoribonuclease)
- UBE3A (ubiquitin protein ligase E3A)
- AP3B1 (adaptor related protein complex 3 subunit beta 1)
- TP63 (tumor protein p63)
- LPAR6 (lysophosphatidic acid receptor 6)
- PIGN (phosphatidylinositol glycan anchor biosynthesis class N)
- SLC17A5 (solute carrier family 17 member 5)
- UROC1 (urocanate hydratase 1)
- ESCO2 (establishment of sister chromatid cohesion N-acetyltransferase 2)
- UBR1 (ubiquitin protein ligase E3 component n-recognin 1)
